Organism: Rattus norvegicus
Source: miEAA, GO Annotations indirect mature

microRNAs (35):
rno-let-7d-3p, rno-miR-1-3p, rno-miR-106b-5p, rno-miR-107-3p, rno-miR-124-3p, rno-miR-133a-5p, rno-miR-133b-5p, rno-miR-135a-5p, rno-miR-141-3p, rno-miR-145-5p, rno-miR-146a-5p, rno-miR-146b-5p, rno-miR-17-5p, rno-miR-181a-5p, rno-miR-182, rno-miR-190a-5p, rno-miR-19b-3p, rno-miR-200a-3p, rno-miR-206-3p, rno-miR-208b-3p, rno-miR-27a-3p, rno-miR-29a-3p, rno-miR-30a-5p, rno-miR-30b-5p, rno-miR-30c-5p,
rno-miR-31a-5p, rno-miR-338-3p, rno-miR-34a-5p, rno-miR-383-5p, rno-miR-433-3p, rno-miR-7a-5p, rno-miR-7b, rno-miR-93-5p, rno-miR-98-5p, rno-miR-9a-5p

microRNA set: RNA polymerase II-specific DNA-binding transcription factor binding (GO:0061629)
